Organism: Homo sapiens
Source: miEAA, miRBase Seed family mature

microRNAs (1):
- hsa-miR-6074

microRNA set: AUAUUCA
